Organism: Mus musculus
Source: Gene Ontology annotations
Aspect: molecular function
Evidence codes: IDA direct assay; IEA electronic annotation; ISO sequence orthology; ISS sequence or structural similarity

Genes annotated directly (4):
- Dtx3l (deltex 3-like, E3 ubiquitin ligase): enables, IEA; ISO
- Hpf1 (histone PARylation factor 1): enables, ISS; IEA; ISO
- Nmnat1 (nicotinamide nucleotide adenylyltransferase 1): enables, IDA (part of negative regulation of DNA-templated transcription; occurs in chromatin; has input Parp1; directly positively regulates NAD+-histone H2BE35 glutamate ADP-ribosyltransferase activity) PMID:32822587
- Nmnat2 (nicotinamide nucleotide adenylyltransferase 2): enables, ISS; IEA; ISO

GO term: protein ADP-ribosyltransferase-substrate adaptor activity
An enzyme-substrate adaptor that bings together a protein ADP-ribosyl transferase and its substrate.
Identifier: GO:0140768
Parent terms: is a enzyme-substrate adaptor activity
